Organism: Mus musculus
Source: MSigDB 2026.2.Mm, GO biological process

Members (527):
Pde7a Mapk1 Pfkfb3 Noct Naprt Ncf1 Gpd1l Ndufb3 Slc25a13 Ctps2 Sult2a8 Cfh Idh1 Dctd Atp5pb Aco1 Pfas App Prps1l1 Gimap7 Stoml2 Hk2 Sdhc Ampd3 Idh2
Atg5lrt mt-Nd3 Nampt Fmo2 Tmsb4x Flcn Atp5mc1 Ndufa10 Fdx1 Enpp5 Gucy1a1 Ndufa9 Ndufb6 Ido1 Trex1 Kars1 Col6a1 Got1 Letmd1 Ido2 Myh7 Prkaa1 Uck2 Mfn1 Ak3
Cmpk1 Rhoq Hk3 Eno1 Nudt16 Hspa12a Nt5m Cad mt-Nd1 Mttp Pcx Yap1 Npr3 Hk1 Gapdhrt Il4 Nppb Opa1 Ier3 Prps2 Guk1 Ampd1 Foxk2 Arnt Samhd1
Pfkl Hspa8 Nppc Ldhb Nudt9 Pals2 Nmnat1 Dnajc30 Tbpl1 Gucy1b1 Fabp1 Uox Trp53 Rd3 Atp5me Pde4b Ndufb11 Atp5f1a Rnaseh2b Dtymk Pfkp Vcp Ndufb4 Gucy2f mt-Nd5
Myh8 Entpd4 Gucy2e Ucp2 Adcy4 Mdh2 Epha2 Gnat1 Atp5f1d Dctpp1 Rab23 Antkmt Gucy2c Eif6 Ncor1 Slc2a6 Ddit4 Uckl1 Gpd1 Ctps1 Npr1 Dut Prkn 1700009N14Rik Afmid
Oasl2 Cartpt Pfkfb4 Atp6v1a Bcl2l13 Pde7b Rasl2-9 Nmrk2 Ogt Ran Pde4c Ndufa1 Fkrp Eno4 Paics Mtch2 Ndufs1 Khk Eno2 Guca1a Hprt1 Parg Mlxipl Gapdhs Ednrb
Gmpr Pkm Selenon Cda Ep300 Uchl1 Upp1 Uck1 Rpe Adcyap1r1 Gck Aldob Gucy2g Papss2 Aspdh Ctns Sdha Shpk G6pd2 Insr Sult1e1 mt-Nd6 Galk1 Ndufv3 Ndufb1
Aldoa Prkag2 Entpd7 Sult2a6 Dhodh Shmt1 Me2 Atp5pd Sult2a4 Impdh2 Prkag1 Gart Kmo Fignl1 Ldhc Ndufab1 Prkag3 Haao Prxl2c Sult2a1 Hdac4 Slc4a4 Ndufs3 Pgk2 Ndufa12
Ptger4 Sult2b1 Ostn Sphk2 Entpd5 Tk1 Nudt3 Rbks Atp6v1b2 Xpo4 Adpgk Ndufa6 Cyb5r4 Nt5el Ndufa3 Gucy1a2 Pgls Adora2b Adcy1 Nudt18 Nudt12 Sult2a7 Got2 Atp5mg Adcy3
Slc25a18 Gm45837 Nnmt Ppat Nme5 Jmjd8 Tkfc Nupr1 Atpsckmt Hkdc1 Tk2 Pth2 Htr2a Xdh Ndufa2 Git1 Papss1 Parp1 Ndufa13 Uprt Atp1b1 Dpys Mdh1 Adcy7 Pgd
Nudt2 Ada Prps1l3 Ndufs4 Atp5if1 Myh3 Macroh2a1 mt-Nd4l Ndufs2 Mdh1b Il3 Bad Mfsd8 Slc25a11 Sult2a2 Nt5c3 Lrrk2 Ptger2 Nudt11 Dguok Mlst8 Art2b Gapdh Mir1a-1 Pde8a
Ntsr1 Atp2b2 Sult1c1 Ndufb10 Myog Nudt10 Tyms Sirt6 Gpd2 Upp2 Slc4a7 Rundc3a Hpca Rfk Ak2 Ppp2ca Hif1a Adss1 Rrm2b Atp5f1b Pde10a Nme2 Atp7a Ndufa7 Sult1b1
Lipa Aldh1l1 Abcc6 Tafazzin Gapdhrt2 Pde1a Ndufb7 Nadk2 Ptger3 Pde5a Sdhb Enpp3 Nqo1 Slc25a12 Prps1 Slc37a2 Esrrb Hspa1b Ldhd Ndufa5 H6pd Tktl2 Dcxr Myc Tgfb1
Cbfa2t3 Pfkm Adcy8 Npr2 Cacnb4 Cox6b2 Zbtb20 Oas1a P2rx7 Nudt5 Mpi Mir1a-2 Hnf1a Dnm1l Ndufv1 Mtor Fam3a Abcc9 Ndufc1 Sult2a5 Atp5mc2 Ak1 Urad Pid1 Nmnat3
Gpr87 Igf1 Gale Nme3 Nadk Tkt Nnt Atp5pf Tspo Tpi1 Gmpr2 Entpd6 S100a1 Mthfd1 Ak5 Adcy5 Ppara Pklr Enpp1 Ndufs5 Ndufv2 Slc25a51 Ndufb2 Entpd1 Nt5c2
Itpa Lacc1 Atp5po Nudt17 Tigar Trem2 Pgam1 Pgk1 Zbtb7a Dpyd Ncf2 Cnp Fhit Nt5e Ppargc1a Ifng Nt5c Nme1 Gmps Prpsap1 Gucy1b2 Ndufs6 Qprt Ndufa11 Cmpk2
Flad1 Adcy2 Umps Pnp2 Nme7 Upb1 Adcy10 Sult2a3 Psen1 Ndufs7 Pde4a Nme9 Nmnat2 G6pdx Atp5mc3 Nme4 Guca2b Atp5mf Adcy9 Kynu Stat3 Fam210b Bloc1s6 Ndufb9 Rhoa
Nt5c1a mt-Atp6 Gucy2d Adss2 Hrh3 Fbp1 Pfkfb2 Sdhd Pde9a Impdh1 Bend3 Myh6 Hsd11b1 Clpx Hint1 Pals1 Adcy6 Ndufs8 Pfkfb1 Nudt4 Gda Nppa Adk Parp14 Galt
Actn3 Dnph1 Aprt Efl1 Atp1a2 mt-Atp8 mt-Nd4 Naxd Cdadc1 Prkaa2 Nmrk1 Tymp Ndufa8 Gnai3 Slc1a3 Gpi1 Pde8b Adsl Hspa1a Ak4 Prkaca Atp5f1c Src Acp3 Eno3
Adnp Ndufc2 Aox1 Foxk1 Dck Pgam2 Atp5f1e Ampd2 Ins2 Rptor Adcyap1 Gtpbp1 Atp6v1b1 Trim63 Prpsap2 Atic Aldoc Urah mt-Nd2 Pde4d Slc25a22 Oga Bcl2l1 Me1 Bpgm
Ndufb8 Map2k1 Gars1 Aldh1l2 Slc25a25 Ak9 Aldoart2 Acacb Rpia Nadsyn1 Nudt15 Slc4a1 Naxe Sarm1 Rrm1 Taldo1 Ins1 Arl2 Rrm2 Cox11 Fis1 Pnp Nme6 Ola1 Ndufb5
Rora Nt5c1b

Gene set: GOBP_NUCLEOTIDE_METABOLIC_PROCESS
nucleotide metabolic process
Exact source: GO:0009117
